ZNF454 (zinc finger protein 454)
Homo sapiens, ChEA3 tissue library, fibroblast

Content: genes co-expressed with the factor in samples of this tissue

Co-expressed genes (300):
CTA-246H3.8, RP4-591B8.2, LYSMD4, MTCO1P48, RP4-725G10.4, RPL23AP93, RBPJP5, AC005722.4, PHB1P5, MTATP6P9, THAP12P7, AC093166.3, GCKR, RP11-8H2.1, VPS37D, ALG1L14P, RP3-432I18.1, RP4-635A23.3, UBBP5, AC008694.2, USP9YP14, RP11-629O4.1, OR10A5, AC115283.1, PGAM1P9,
BP-2168N6.1, RP11-1378G18.1, NHLH1, RP3-403A15.1, CLEC2D, BANF1P4, CCDC197, RP13-93L13.1, RP11-52I18.1, AC079767.3, NF1P11, RP11-479I16.2, RP11-295P22.4, MTND2P33, AC117947.1, KRTDAP, IGFLR1, NEK2P2, CTD-3051L14.13, RP11-671M22.4, IMPG1, SETD6, RPL6P7, KCNMB3P1, PHB1P6,
PRB2, CYCSP51, KB-1683C8.1, CTD-2299I21.1, RP11-307O1.1, RPL21P32, STPG2, KRT18P61, GUSBP6, RPA2P2, MTCO1P14, MTHFD2P7, SNRPFP2, RPS15AP10, RP11-217O12.1, SHROOM2P1, KCTD9P1, MTND2P26, CTD-3214H19.16, SAP18P3, CFAP45, OR2A7, ARL13A, AC005017.2, MINAR1,
TBL1XR1, RP11-530I17.2, RPL23AP96, RP11-364P2.2, ZNF568, TMEM216, GAPDHP27, NEIL2, RP11-297B17.2, OR7M1P, NUDT11, RP11-174E22.2, RP11-232L2.1, GOLGA5P1, SUB1P4, RPL7P24, PSMD7, LDHBP2, RPL37P10, BKGD, UPF3B, RP5-1077B9.5, IFT20, RP11-569G9.7, RPL35AP23,
TMEM35B, RP11-857B24.2, RP11-764I5.1, RP11-693J15.3, SPDYE18, API5P1, IAH1, PIP4K2A, POLR1D, PSAT1P3, DYNLT2B, MRPS21P2, SERP2, AC092642.1, RPL29P19, RPL7P26, ATL1, DPYSL2, MTCO1P19, CCDC51, LAMTOR4, ITGAE, UBE2L6, FSTL5, ATP5F1C,
PAICSP5, ZNF107, CYP2E1, RPS4XP20, PSMD12P1, RANBP17, RP11-384L8.2, RPL21P9, MTND2P32, RARS1P1, HOXA10-HOXA9, RPS2P48, RP11-615I16.1, COX6CP5, RSPH10B2, RP11-486M3.3, ARSG, CHRNA2, RBFA, RPL36AP48, RP11-463M14.1, RP11-155G14.5, THAP12P3, C19orf53, ATP5ME,
RP11-42D20.1, RIDA, NDUFC1, ZNF563, RSPH10B, RP11-96J19.1, NIFK, CPHL1P, IL23R, LDHD, UBE2D4, RP11-480I12.2, GAPDHP20, ECH1, RP11-38G5.3, ZNF786, LRRC27, ELF5, MTND2P21, LILRA6, OR51A3P, CTSLP6, ZCCHC17, MTND1P9, AC003958.1,
KRT41P, NR1I3, SLIRP, CTC-503J8.2, NCAPGP1, CTD-2046J7.1, RPL12P27, LYSET, CYP51A1, MRPL36, SLC30A4, RPS3AP33, KCNMB3, LAMTOR3P1, PSG11, RP11-352E6.2, RPL7P39, BMP3, AC005019.2, ATP5MC1, PLEKHS1, RPS3AP50, C2orf80, RP11-139K1.2, NDUFV2P1,
RP11-534I8.1, GAPDHP25, RP11-205M3.1, FAM114A1, MDS2, OST4, GYG1P2, CCDC28B, METTL21EP, LINC03041, EEF1B2P5, SPAG8, RP11-241I20.5, ALDOAP2, NUPR2, KLF14, FTLP14, SEC14L4, LAP3P1, ADGRE3, WDR54, SLC31A1P1, N4BP2L2, RP11-89K11.1, CTSLP4,
CNTLN, RP11-353H3.1, FAM229B, CSNK1A1, RP3-508D13.1, CTD-2651B20.4, RPL23AP51, PNLIP, TMEM14C, SRSF9P1, RP11-436J20.1, ZP3, RP11-7F17.1, PON2, CTA-242H14.1, DYRK4, UBE2Q2P2, ATP5PO, USP9YP21, PNMT, ANKRD13C-DT, MTND2P5, PRRG4, RP11-545M17.2, SFTPB,
PRSS40A, SLC71A3P, RP11-274E6.1, SLC28A3, PTMAP2, SERPINA10, GAGE12E, PTH2R, TRDMT1, SDF2, SYS1, MTCO1P3, CLDN24, EEF1AKMT1, RBM43P1, SUMO2P16, NDUFB4, MRPL21, OR5B17, CHURC1, DYNLL1, DGUOK, PMS2, NDUFB3, SLC25A51,
RPSAP19, RPL7P18, EMC9, PPP1R1C, RP11-383G6.4, AC007881.4, EEF1AKMT2, AAMDC, RPL7P12, DUSP11, ZNF518B, FAHD2B, SDCBP2, SRI, DPY30, RPL21P43, CFAP299, TBC1D27P, EIF2S3, INKA1, GAPDHP65, RP11-46I1.2, TLK1, TRPT1, NUDT14
